Organism: Mus musculus
Source: MSigDB 2026.2.Mm, GO biological process

Members (99):
Acd, Adipoq, Ahr, Ankrd1, Arrb2, Atm, Atr, C3ar1, Camk2d, Ccna2, Cct2, Cct3, Cct4, Cct5, Cct6a, Cct7, Cct8, Cdkn1a, Chek1, Chtf18, Chtf8, Crhr2, Ctc1, Ctnnb1, Cyp1b1,
Dach1, Dcp2, Ddx39b, Dkc1, Dnajc2, Dscc1, Dusp1, Egf, Exosc10, Fbxo4, Fgf2, Fgfr4, Gch1, Gfer, Gja1, Gnl3l, Gsk3b, Hgf, Hnrnpa1, Hnrnpd, Hnrnpu, Htr2a, Ing4, Ing5, Jade1,
Jade2, Jade3, Kat7, Kcnk2, Meaf6, Naf1, Nat10, Nfatc1, Niban2, Nox4, Npm1, Nppc, Pak3, Parn, Pdgfb, Pdgfrb, Pif1, Pinx1, Pml, Polg2, Pot1a, Pot1b, Prkd2, Ptger2, Ptger4,
Ptges3, Ptk2b, Rfc2, Rfc3, Rfc4, Rfc5, Rgn, Sh2b1, Smoc2, Stn1, Tcp1, Ten1, Tent4b, Terc, Terf1, Terf2, Tfdp1, Tinf2, Tnf, Tnks, Trp53, Vegfa, Wnt3a, Wrap53

Set: GOBP_REGULATION_OF_DNA_BIOSYNTHETIC_PROCESS
regulation of DNA biosynthetic process
Exact source: GO:2000278
